meiotic joint molecule formation
Bos taurus, Gene Ontology annotations

The conversion of the paired broken DNA and homologous duplex DNA into a four-stranded branched intermediate, known as a joint molecule, formed during meiotic recombination. These joint molecules contain Holliday junctions on either side of heteroduplex DNA.

Identifier: GO:0000709
Parent terms: is a meiotic cell cycle process; part of reciprocal meiotic recombination
Aspect: biological process
Evidence codes: IBA biological aspect of ancestor

Genes annotated directly (1):
- PSMC3IP (PSMC3 interacting protein): involved in, IBA
